Organism: Homo sapiens
Source: Enrichr library Rummagene kinases
Set type: gene sets mined from supplementary tables of open-access papers
Resource: https://rummagene.com/

Genes (23):
- RUNX1 (RUNX family transcription factor 1)
- BRAF (B-Raf proto-oncogene, serine/threonine kinase)
- NCOR1 (nuclear receptor corepressor 1)
- ERBB2 (erb-b2 receptor tyrosine kinase 2)
- BRCA1 (BRCA1 DNA repair associated)
- RB1 (RB transcriptional corepressor 1)
- PALB2 (partner and localizer of BRCA2)
- MAP3K1 (mitogen-activated protein kinase kinase kinase 1)
- CDKN2A (cyclin dependent kinase inhibitor 2A)
- BRCA2 (BRCA2 DNA repair associated)
- CDH1 (cadherin 1)
- CCND1 (cyclin D1)
- FGFR1 (fibroblast growth factor receptor 1)
- KEAP1 (kelch like ECH associated protein 1)
- ARID1A (AT-rich interaction domain 1A)
- PTEN (phosphatase and tensin homolog)
- GATA3 (GATA binding protein 3)
- ZNF217 (zinc finger protein 217)
- PIK3CA (phosphatidylinositol-4,5-bisphosphate 3-kinase catalytic subunit alpha)
- NFE2L2 (NFE2 like bZIP transcription factor 2)
- CBFB (core-binding factor subunit beta)
- MAP2K4 (mitogen-activated protein kinase kinase 4)
- TP53 (tumor protein p53)

Gene set: PMC7433819-CAM4-9-5922-s002.csv--AKT1 AKT1
Study: PMC7433819
